Organism: Candida dubliniensis CD36
Source: Gene Ontology annotations
Aspect: molecular function
Evidence codes: IEA electronic annotation

Genes annotated directly: enables, IEA (6):
TRP99, GPX2, GPX3, GTT13, GTT11, GPX1

GO term: glutathione peroxidase activity
Catalysis of the reaction: 2 glutathione + H2O2 = oxidized glutathione + 2 H2O.
Identifier: GO:0004602
Parent terms: is a peroxidase activity
